Organism: Homo sapiens
Source: GenCC gene-disease validity submissions

Genes (1):
- PLK4 (polo like kinase 4): definitive (autosomal recessive, Illumina) PMID:25320347 PMID:25344692; strong (autosomal recessive, Labcorp Genetics (formerly Invitae)) PMID:11301255 PMID:25320347; definitive (autosomal recessive, G2P) PMID:25344692; strong (autosomal recessive, PanelApp Australia) PMID:25320347 PMID:25344692

Disease: microcephaly and chorioretinopathy 2
Identifier: MONDO:0014516
